Compound: 4-(2-Oxo-2-phenyl-acetyl)-benzoic acid
Species: Homo sapiens
Database: DSigDB
Evidence: PubChem bioassay activity

Targets (5):
- EHMT2 (euchromatic histone lysine methyltransferase 2): Potency 79.4328 uM
- CASP3 (caspase 3)
- SENP6 (SUMO specific peptidase 6)
- SENP7 (SUMO specific peptidase 7)
- SENP8 (SUMO peptidase family member, NEDD8 specific)
